# 'de novo' L-methionine biosynthetic process

Organism: Candida tropicalis MYA-3404
Source: Gene Ontology annotations
Aspect: biological process
Evidence codes: IEA electronic annotation

The chemical reactions and pathways resulting in the formation of L-methionine, the L-enantiomer of (2S)-2-amino-4-(methylsulfanyl)butanoic acid, from simpler components such as L-aspartate or L-homoserine. This process occurs in plants, bacteria, archae and fungi.

Genes annotated directly (1):
- CTRG_01109 (cystathionine beta-lyase): acts upstream of or within, IEA

Identifier: GO:0071266
Synonyms: 'de novo' L-methionine anabolism; 'de novo' L-methionine biosynthesis; 'de novo' L-methionine formation; 'de novo' L-methionine synthesis
Parent terms: is a L-methionine biosynthetic process
